# glycerol kinase activity (GO:0004370)

Organism: Mus musculus
Source: miEAA, GO Annotations indirect mature

microRNAs (1):
mmu-miR-501-5p
